Type I Cell Of Carotid body - Large Intestine
Homo sapiens, Enrichr library HuBMAP ASCTplusB augmented 2022

Set type: marker genes of a cell type
Resource: https://hubmapconsortium.github.io/ccf-asct-reporter/

Genes (101):
RP11-281O15.7, RP11-293K19.1, RP11-290D2.5, RP11-290L7.5, RP11-288G3.4, RP11-271K11.1, RP11-274B21.12, RP11-285A15.1, RP11-288H12.3, RP11-272J7.6, RP11-293D9.2, RP11-291C6.1, RP11-291H24.1, RP11-281O15.5, RP11-272G22.3, RP11-289I10.2, RP11-274B21.13, RP11-281O15.2, RP11-290H9.2, RP11-292I17.1, RP11-272L13.2, RP11-288G3.3, RP11-286H14.4, RP11-289I10.3, RP11-284H12.1,
RP11-293A21.2, RP11-284L19.1, RP11-292B8.2, RP11-274B21.3, RP11-286B5.1, RP11-294C11.11, RP11-274J15.2, RP11-292K15.2, RP11-293B7.1, RP11-28P17.3, RP11-28O3.1, RP11-271K11.6, RP11-282M16.1, RP11-272P10.3, RP11-288C17.1, RP11-284B18.3, RP11-293G6__B.8, RP11-272G22.2, RP11-292K15.1, RP11-294C11.3, RP11-270L13.1, RP11-274B21.1, DRD2, RP11-288E14.2, RP11-291O7.1,
RP11-281B1.2, RP11-288C17.3, RP11-281P11.1, RP11-290L7.3, RP11-290L1.7, RP11-272G22.1, RP11-293I14.2, RP11-287J9.1, RP11-270C12.3, RP11-288D15.1, RP11-291L19.1, RP11-271K11.5, RP11-287F9.1, RP11-289K10.1, RP11-283C24.2, RP11-270M14.1, RP11-290L1.6, RP11-294C11.1, RP11-282M24.1, RP11-290O12.1, RP11-270F18.2, RP11-293B20.2, RP11-294C11.10, RP11-273P3.1, RP11-289A15.1,
RP11-290P14.2, RP11-270B14.1, RP11-274B21.5, RP11-281H11.2, RP11-272L13.4, RP11-290L1.4, RP11-274E7.2, RP11-291L22.9, RP11-281J9.1, RP11-286N22.8, RP11-286H14.2, RP11-287D1.3, RP11-293F5.8, RP11-274E7.1, RP11-274B18.3, RP11-288K12.1, RP11-289E15.1, RP11-271C24.3, RP11-274B21.4, RP11-274B21.2, RP11-290I21.2, RP11-28B23.1, RP11-285M22.2, RP11-286H14.1, RP11-272M24.2,
RP11-274E6.1
